Organism: Danio rerio
Source: Gene Ontology annotations
Aspect: molecular function
Evidence codes: IBA biological aspect of ancestor; IEA electronic annotation; IGI genetic interaction; IMP mutant phenotype

Genes annotated directly (3):
- lrata (lecithin retinol acyltransferase a): enables, IEA; IBA
- lratb.1 (lecithin retinol acyltransferase b, tandem duplicate 1): enables, IGI with ZFIN:ZDB-MRPHLNO-050316-2, ZFIN:ZDB-MRPHLNO-070313-1 PMID:17098734; IMP PMID:17098734
- si:dkey-30k22.5 (si:dkey-30k22.5): enables, IEA; IBA

GO term: phosphatidylcholine-retinol O-acyltransferase activity
Catalysis of the reaction: a 1,2-diacyl-sn-glycero-3-phosphocholine + all-trans-retinol--[retinol-binding protein] = a 2-acyl-sn-glycero-3-phosphocholine + an all-trans-retinyl ester + apo--[retinol-binding protein]. Recognizes the substrate both in free form and when bound to cellular-retinol-binding-protein, but has higher affinity for the bound form.
Identifier: GO:0047173
Parent terms: is a acyltransferase activity, transferring groups other than amino-acyl groups
